Glomerulonephritis MP:0002743
Mus musculus, Enrichr library MGI Mammalian Phenotype Level 4 2024

Set type: genes associated with a phenotype
Resource: http://www.informatics.jax.org/

Genes (89):
- Unc93b1 (unc-93 homolog B1, TLR signaling regulator)
- Gadd45b (growth arrest and DNA-damage-inducible 45 beta)
- Pik3c2a (phosphatidylinositol-4-phosphate 3-kinase catalytic subunit type 2 alpha)
- Grk6 (G protein-coupled receptor kinase 6)
- Cd72 (CD72 antigen)
- Rpl22 (ribosomal protein L22)
- E2f2 (E2F transcription factor 2)
- Man2a1 (mannosidase 2, alpha 1)
- Bsg (basigin)
- Ifih1 (interferon induced with helicase C domain 1)
- Rasgrp1 (RAS guanyl releasing protein 1)
- Met (met proto-oncogene, receptor tyrosine kinase)
- Ccr1 (C-C motif chemokine receptor 1)
- Lpo (lactoperoxidase)
- Mta2 (metastasis-associated gene family, member 2)
- Gpx7 (glutathione peroxidase 7)
- Sptb (spectrin beta, erythrocytic)
- Dnase1 (deoxyribonuclease I)
- Sirt1 (sirtuin 1)
- Polb (polymerase (DNA directed), beta)
- Nfe2l2 (nuclear factor, erythroid derived 2, like 2)
- Hmox1 (heme oxygenase 1)
- Cdkn1a (cyclin dependent kinase inhibitor 1A)
- Mims2 (mitochondrial inner membrane scaffold 2)
- Mgat2 (mannoside acetylglucosaminyltransferase 2)
- Gnb1l (guanine nucleotide binding protein (G protein), beta polypeptide 1-like)
- Esr1 (estrogen receptor 1 (alpha))
- Hr (Hr, lysine demethylase and nuclear receptor corepressor)
- Mark2 (MAP/microtubule affinity regulating kinase 2)
- Trex1 (three prime repair exonuclease 1)
- Ash1l (ASH1 like histone lysine methyltransferase)
- Ank1 (ankyrin 1, erythroid)
- Col4a3 (collagen, type IV, alpha 3)
- Spta1 (spectrin alpha, erythrocytic 1)
- Gstk1 (glutathione S-transferase kappa 1)
- Pdcd1 (programmed cell death 1)
- Apcs (amyloid P component, serum)
- Lyn (Lyn proto-oncogene, Src family tyrosine kinase)
- Rassf5 (Ras association (RalGDS/AF-6) domain family member 5)
- C1qa (complement component 1, q subcomponent, alpha polypeptide)
- Bcl2l11 (BCL2 like 11)
- Plcg2 (phospholipase C, gamma 2)
- Fen1 (flap structure specific endonuclease 1)
- Cfh (complement component factor h)
- Was (Wiskott-Aldrich syndrome)
- C4a (complement C4A)
- Tns2 (tensin 2)
- Ptpn22 (protein tyrosine phosphatase, non-receptor type 22 (lymphoid))
- Prkcd (protein kinase C, delta)
- Ifng (interferon gamma)
- Mtus1 (mitochondrial tumor suppressor 1)
- Relb (Relb proto-oncogene, NFKB subunit)
- Cebpb (CCAAT/enhancer binding protein beta)
- C3 (complement component 3)
- Tlr8 (toll-like receptor 8)
- Ptprc (protein tyrosine phosphatase receptor type C)
- Tlr7 (toll-like receptor 7)
- Scarf1 (scavenger receptor class F, member 1)
- Ro60 (Ro60, Y RNA binding protein)
- Rubcn (RUN domain and cysteine-rich domain containing, Beclin 1-interacting protein)
- Gadd45a (growth arrest and DNA-damage-inducible 45 alpha)
- Glis2 (GLIS family zinc finger 2)
- Syk (spleen tyrosine kinase)
- Tank (TRAF family member-associated Nf-kappa B activator)
- Fcgr2b (Fc receptor, IgG, low affinity IIb)
- C1galt1 (core 1 synthase, glycoprotein-N-acetylgalactosamine 3-beta-galactosyltransferase, 1)
- Fas (Fas cell surface death receptor)
- Lat (linker for activation of T cells)
- Serpine1 (serine (or cysteine) peptidase inhibitor, clade E, member 1)
- Ikzf3 (IKAROS family zinc finger 3)
- Pgm3 (phosphoglucomutase 3)
- Top3b (topoisomerase (DNA) III beta)
- Wt1 (WT1 transcription factor)
- Dtx1 (deltex 1, E3 ubiquitin ligase)
- Cd1d1 (CD1d1 antigen)
- F2rl1 (F2R like trypsin receptor 1)
- Coro1a (coronin, actin binding protein 1A)
- Tusc2 (tumor suppressor 2, mitochondrial calcium regulator)
- Abca1 (ATP-binding cassette, sub-family A member 1)
- Cybb (cytochrome b-245, beta polypeptide)
- Tnip1 (TNFAIP3 interacting protein 1)
- Il12rb2 (interleukin 12 receptor, beta 2)
- B4galt1 (UDP-Gal:betaGlcNAc beta 1,4- galactosyltransferase, polypeptide 1)
- Socs1 (suppressor of cytokine signaling 1)
- Lamb2 (laminin, beta 2)
- Fgl2 (fibrinogen-like protein 2)
- Tnfrsf13b (tumor necrosis factor receptor superfamily, member 13b)
- Fasl (Fas ligand)
- Pkn1 (protein kinase N1)
